Gene list: 12874079-Table3c
Species: Homo sapiens
Database: Harmonizome dataset GeneSigDB Published Gene Signatures
Study: PMID:12874079
Link: http://genesigdb.org/genesigdb/signaturedetail.jsp?signatureId=12874079-Table3c
Set type: PubMedID
Association: gene-PubMedID associations by PubMedID of publication reporting gene signature
Measurement: association by data aggregation

Genes (47):
PTGDS, ACP3, AMD1, RHOC, RCAN2, GSDME, IDS, INPP1, TPX2, P4HA2, RAB11A, ALOX12, LSM4, HPGD, NR4A1, FUCA1, ITSN2, SCEL, PLOD3, MYO1B, MGLL, NUCB2, GZMH, IGFBP3, CRABP1,
EFNB1, MYO7A, COPE, PFKFB4, IMPDH1, GMPS, NMU, NREP, AURKA, ACADM, AIP, ENO2, UCK2, CSTB, MAOB, PLOD1, ANXA1, AOX1, UBE2S, MYD88, TK1, HEXA
